Organism: Mus musculus
Source: miEAA, miRBase Seed family mature

microRNAs (1):
mmu-miR-369-3p

microRNA set: AUAAUAC
